Organism: Homo sapiens
Source: KEA3, BioGRID 2021 library
Content: binding partners from BioGRID

Interacting proteins (63):
- ACTG1 (actin gamma 1)
- AGTPBP1 (ATP/GTP binding carboxypeptidase 1)
- AKAP9 (A-kinase anchoring protein 9)
- ANK2 (ankyrin 2)
- BICD1 (BICD cargo adaptor 1)
- BICD2 (BICD cargo adaptor 2)
- CEP63 (centrosomal protein 63)
- CLU (clusterin)
- CNKSR2 (connector enhancer of kinase suppressor of Ras 2)
- DISC1 (DISC1 scaffold protein)
- DPYSL2 (dihydropyrimidinase like 2)
- DPYSL3 (dihydropyrimidinase like 3)
- DST (dystonin)
- DYNC1H1 (dynein cytoplasmic 1 heavy chain 1)
- DYNC1LI2 (dynein cytoplasmic 1 light intermediate chain 2)
- EGFR (epidermal growth factor receptor)
- ERO1A (endoplasmic reticulum oxidoreductase 1 alpha)
- EZR (ezrin)
- GOLGA4 (golgin A4)
- GSE1 (Gse1 coiled-coil protein)
- GTPBP1 (GTP binding protein 1)
- HARS1 (histidyl-tRNA synthetase 1)
- HOOK1 (hook microtubule tethering protein 1)
- HRAS (HRas proto-oncogene, GTPase)
- IKBKB (inhibitor of nuclear factor kappa B kinase subunit beta)
- IL20RA (interleukin 20 receptor subunit alpha)
- KBTBD7 (kelch repeat and BTB domain containing 7)
- KRAS (KRas proto-oncogene, GTPase)
- LAMP1 (lysosome associated membrane protein 1)
- LTBR (lymphotoxin beta receptor)
- MACF1 (microtubule actin crosslinking factor 1)
- MAP3K7 (mitogen-activated protein kinase kinase kinase 7)
- MRPS11 (mitochondrial ribosomal protein S11)
- NCK2 (NCK adaptor protein 2)
- NCOR2 (nuclear receptor corepressor 2)
- NEDD4 (NEDD4 E3 ubiquitin protein ligase)
- NEFM (neurofilament medium chain)
- NRAS (NRAS proto-oncogene, GTPase)
- PAFAH1B1 (platelet activating factor acetylhydrolase 1b regulatory subunit 1)
- PDE4DIP (phosphodiesterase 4D interacting protein)
- PLEKHA4 (pleckstrin homology domain containing A4)
- PPM1E (protein phosphatase, Mg2+/Mn2+ dependent 1E)
- PPP1R13B (protein phosphatase 1 regulatory subunit 13B)
- SMARCE1 (SWI/SNF related BAF chromatin remodeling complex subunit E1)
- SMURF1 (SMAD specific E3 ubiquitin protein ligase 1)
- SNX6 (sorting nexin 6)
- SOS1 (SOS Ras/Rac guanine nucleotide exchange factor 1)
- SPTBN1 (spectrin beta, non-erythrocytic 1)
- SRGAP3 (SLIT-ROBO Rho GTPase activating protein 3)
- SYNE1 (spectrin repeat containing nuclear envelope protein 1)
- TAB2 (TGF-beta activated kinase 1 (MAP3K7) binding protein 2)
- TIAM2 (TIAM Rac1 associated GEF 2)
- TMEM17 (transmembrane protein 17)
- TNKS (tankyrase)
- TRAF2 (TNF receptor associated factor 2)
- TRAF6 (TNF receptor associated factor 6)
- TRIM2 (tripartite motif containing 2)
- TRIM28 (tripartite motif containing 28)
- TUBB2A (tubulin beta 2A class IIa)
- UBE2A (ubiquitin conjugating enzyme E2 A)
- VIRMA (vir like m6A methyltransferase associated)
- WWC1 (WW and C2 domain containing 1)
- XPO1 (exportin 1)

Kinase: TNIK (TRAF2 and NCK interacting kinase)
